Organism: Homo sapiens
Source: TFLink, small- and large-scale evidence

Targets (3):
FOXJ3, TRAV12-2, KMT5B

Transcription factor: SALL2 (spalt like transcription factor 2)
